Gene set: Reduced number of teeth
Species: Homo sapiens
Database: Enrichr library DisGeNET
Set type: genes associated with a disease
Resource: https://www.disgenet.org

Genes (30):
- TP63 (tumor protein p63)
- ATRIP (ATR interacting protein)
- PORCN (porcupine O-acyltransferase)
- DPP6 (dipeptidyl peptidase like 6)
- CEP152 (centrosomal protein 152)
- FGFR2 (fibroblast growth factor receptor 2)
- FGFR1 (fibroblast growth factor receptor 1)
- CPAP (centrosome assembly and centriole elongation protein)
- WNT10A (Wnt family member 10A)
- CCBE1 (collagen and calcium binding EGF domains 1)
- GJA1 (gap junction protein alpha 1)
- VPS13B (vacuolar protein sorting 13 homolog B)
- PCNT (pericentrin)
- GHR (growth hormone receptor)
- DSP (desmoplakin)
- TFAP2A (transcription factor AP-2 alpha)
- POLR1C (RNA polymerase I and III subunit C)
- CTSC (cathepsin C)
- MAP3K7 (mitogen-activated protein kinase kinase kinase 7)
- RBBP8 (RB binding protein 8, endonuclease)
- FLNA (filamin A)
- ADAMTS3 (ADAM metallopeptidase with thrombospondin type 1 motif 3)
- FAT4 (FAT atypical cadherin 4)
- POLR1D (RNA polymerase I and III subunit D)
- ATR (ATR checkpoint kinase)
- SLC25A24 (solute carrier family 25 member 24)
- TRAIP (TRAF interacting protein)
- TCOF1 (treacle ribosome biogenesis factor 1)
- CENPE (centromere protein E)
- PLK4 (polo like kinase 4)
